# Tuft (id:614)

Organism: Homo sapiens
Source: Enrichr library HuBMAP ASCT plus B augmented w RNAseq Coexpression
Set type: marker genes of a cell type
Resource: https://hubmapconsortium.github.io/ccf-asct-reporter/

Genes (97):
FXYD3, IL1RN, DAPP1, PYCARD, SMIM5, KDF1, VAMP8, FBP1, SYK, CDH1, S100A9, DENND1C, TMPRSS13, FOXN1, SPINT1, GGT6, ALDH3B2, ASCL2, ZG16B, PSD4, DEGS2, RBBP8NL, MPZL3, CEACAM6, TMEM45B,
SACK1F, EPHA1, KCNK6, SPINT2, VAV3, OVOL1, LIPM, ST14, C1orf210, LRG1, KLK10, CLEC7A, TC2N, HCAR3, TMEM40, PRRG4, ANKRD22, MUCL1, HSH2D, TMC4, CXCL16, S100A8, F11R, S100P, RAB25,
MACC1, SULT2B1, GALNT3, CSTA, ELF5, BLNK, ILDR1, MAPK13, PLA2G4F, LLGL2, ARHGAP27, RAB3D, TMPRSS4, SH2D3A, LYPD3, RNF223, PROM2, FGD3, NOD2, CALML5, RBM47, POU2F3, HCAR2, TNFSF10, SYTL1,
SLURP1, DENND2D, KLK11, PTAFR, NECTIN4, PTK6, ANO9, IRF5, BNIPL, BICDL2, KRT23, SEMA4A, APOBR, TTC22, BSPRY, PTPN6, MPZL2, PRSS22, RNF43, RAB11FIP1, GRHL2, PRSS8
